TMOD2
Homo sapiens, Enrichr library BioPlex 2017

Set type: proteins that physically interact with the named protein or belong to its complex
Resource: http://bioplex.hms.harvard.edu/

Genes (11):
- AVIL (advillin)
- DBN1 (drebrin 1)
- GSN (gelsolin)
- LSP1 (lymphocyte specific protein 1)
- MYO6 (myosin VI)
- PLEKHG6 (pleckstrin homology and RhoGEF domain containing G6)
- RBM18 (RNA binding motif protein 18)
- RRM2B (ribonucleotide reductase regulatory TP53 inducible subunit M2B)
- SCIN (scinderin)
- SLC25A41 (solute carrier family 25 member 41)
- SSH1 (slingshot protein phosphatase 1)
